# alpha-beta T cell lineage commitment

Organism: Bos taurus
Source: Gene Ontology annotations
Aspect: biological process
Evidence codes: IEA electronic annotation

The process in which a pro-T cell becomes committed to becoming an alpha-beta T cell.

Genes annotated directly (1):
- RHOA (ras homolog family member A): involved in, IEA

Further genes annotated to more specific terms (8):
BATF CTSV IL6 IRF4 LY9 MTOR STAT3 TBX21

Identifier: GO:0002363
Synonyms: alpha-beta T lymphocyte lineage commitment; alpha-beta T-cell lineage commitment; alpha-beta T-lymphocyte lineage commitment
Parent terms: is a T cell lineage commitment; part of alpha-beta T cell differentiation
Child terms with annotated genes: CD4-positive, alpha-beta T cell lineage commitment (8)
